Set: FAM83B
Species: Homo sapiens
Database: Harmonizome dataset Pathway Commons Protein-Protein Interactions
Description: family with sequence similarity 83, member B.  (NCBI Entrez Gene Database, 222584)
Link: http://www.ncbi.nlm.nih.gov/gene/222584
Set type: interacting protein
Association: protein-protein associations from low-throughput or high-throughput protein-protein interaction data
Measurement: association by data aggregation

Genes (235):
ABLIM1, ACACA, ADAM22, AGAP3, AHCYL1, AHCYL2, ALDH18A1, ALPP, AMPD2, ARAF, ARHGEF2, BACH1, BAD, BAIAP2, BLTP3B, BRAF, CAMKK1, CBL, CBX1, CCDC6, CCSER2, CDC25C, CDC42EP1, CDK16, CDK17,
CDK18, CEP170, CEP170B, CEP192, CLASP1, CLASP2, CNTROB, CPAP, CRTC2, CRTC3, CRY1, CSNK1A1, CSNK1A1L, CSNK1D, CSNK1E, CUL2, CYFIP2, CYLD, DBR1, DDX6, DENND1A, DENND4A, DENND4C, DMTN, DOCK11,
DSG2, DVL2, DYNLL1, DYNLL2, EDC3, EIF4E2, EIF4EBP1, ELOB, EPB41L3, EPM2AIP1, EXO1, FAM110B, FAM110C, FAM199X, FARP2, FGFR1OP2, FLOT1, FLOT2, FOLR1, FOXO3, FRYL, GAPVD1, GARRE1, GFOD1, GIGYF1,
GIGYF2, GNAI1, GNAI2, GNAI3, GNAS, GNB2, GNG12, GRIP1, HDAC4, HDAC5, HDAC6, HDAC7, HGS, HMMR, HNRNPA1, HNRNPA1L2, HNRNPH1, IRS2, IRS4, KIAA0930, KIAA1671, KIF1B, KIF1C, KLC2, KLC4,
KLHDC3, KSR1, LARP1, LGALS3BP, LIMA1, LMO7, LUZP1, MAP2K1, MAP2K2, MAP3K2, MARK1, MARK2, MARK3, MAST2, MCC, MOB4, MTA2, MTMR12, MTREX, MZT2A, MZT2B, NADK, NAV1, NCKAP1, NCKIPSD,
NELFA, NELFB, NF1, NHSL3, OFD1, PAK4, PARP8, PER1, PFKFB2, PHLDB2, PI4KB, PIK3C2A, PKP2, PLEKHA5, PLEKHA7, PPFIA1, PPFIBP1, PPM1H, PPP2R5D, PPP6R3, PRDX4, PRMT5, PTPN13, PTPN14, PUM1,
R3HDM1, R3HDM2, RAB11FIP1, RAB11FIP2, RABEP1, RABGEF1, RAF1, RALGAPA1, RALGAPB, RALGPS2, RAPGEF6, RASAL2, RBMX, RCN1, RCN2, REEP4, RICTOR, RPA2, RTKN, RTN4RL2, SACK1D, SACK1G, SACK1H, SAMD4A, SAMD4B,
SAV1, SEC13, SEC16A, SEC23B, SH3PXD2A, SH3RF1, SH3RF3, SHKBP1, SHROOM3, SIKE1, SIPA1L3, SLMAP, SNX22, SNX24, SORBS1, SORBS2, SRGAP2, STAM, STK3, STK4, STOM, STOX2, STRIP1, STRN, STRN3,
STRN4, TAB1, TANC2, TBC1D1, TBC1D22A, TBC1D22B, TBC1D4, TBC1D5, TMOD3, TP53BP2, TPD52L1, TRIM32, TSC2, TTC28, UNC45A, USP34, USP54, USP8, USP9X, USP9Y, VIPAS39, VPS13B, VPS33B, WDR5, WNK1,
YWHAB, YWHAE, YWHAG, YWHAH, YWHAQ, YWHAZ, ZCCHC8, ZFP36L2, ZNF618, ZSWIM8
